Organism: Schizosaccharomyces pombe
Source: PomBase single-locus phenotype annotations

Genes whose perturbation gives this phenotype (4):
- cdc13 (G2/M B-type cyclin Cdc13): cdc13-c1 (unknown, Not assayed or wild type, microscopy) PMID:3428262
- prp2 (U2 small nuclear RNA auxiliary factor small subunit, U2AF-59): prp2-2 (amino_acid_mutation, Not assayed or wild type, microscopy) PMID:10923022
- tpz1 (telomere-protecting protein): tpz1-L449A (amino_acid_mutation, Not assayed or wild type, microscopy) PMID:24013504
- trt1 (telomerase reverse transcriptase Trt1): trt1delta (deletion, microscopy) PMID:12196391

Phenotype: viable elongated vegetative cell, with progressive elongation
A cell morphology phenotype in which a vegetative cell is viable and elongated, and continues to become longer over successive generations. The cell also undergoes mitosis beginning when the cell is longer than normal.
Identifier: FYPO:0003095
Synonyms: progressively elongating viable vegetative cell
Parent terms: is a viable elongated vegetative cell, elongated upon mitotic entry
